# GO0051567 histone h3 k9 methylation

Organism: Homo sapiens
Source: miEAA, miRWalk GO mature

microRNAs (5):
- hsa-miR-1-3p
- hsa-miR-17-5p
- hsa-miR-27b-3p
- hsa-miR-320b
- hsa-miR-615-3p
